# broad specificity neutral L-amino acid:basic L-amino acid antiporter activity

Organism: Canis lupus familiaris
Source: Gene Ontology annotations
Aspect: molecular function
Evidence codes: IEA electronic annotation

Enables the transfer of a solute or solutes from one side of a membrane to the other according to the reaction: basic L-amino acid(in) + neutral L-amino acid(out) = basic L-amino acid(in) + neutral L-amino acid(out).

Genes annotated directly (1):
- SLC7A9 (solute carrier family 7 member 9): enables, IEA

Identifier: GO:0180009
Synonyms: neutral L-amino acid:cationic L-amino acid antiporter activity; neutral L-amino acid:dibasic L-amino acid antiporter activity; neutral L-amino acid:positively-charged polar L-amino acid antiporter activity
Parent terms: is a basic amino acid transmembrane transporter activity; is a neutral L-amino acid transmembrane transporter activity; is a antiporter activity
